Peters anomaly ORPHA:708
Homo sapiens, Enrichr library Orphanet Augmented 2021

Set type: genes associated with a disease
Resource: http://www.orphadata.org/

Genes (105):
TGFB2, FKBP9, DLX2, PCDH7, HSPA12A, FOXE3, LRIG3, RTL8B, TMEM132A, RBFOX2, THAP10, POPDC3, GLI3, PFN2, ZNF503, TENM3, SH3PXD2B, FAT1, LAMC1, EPB41L1, PLCD3, ENAH, GPC1, FKBP10, GLIS2,
MET, KITLG, GPR161, LARP6, SOX9, SERTAD4, CYP26B1, PITX2, NCS1, SNAI2, PCGF2, PACSIN3, CDR2L, NXN, SCARA3, EYA4, DAB2IP, FRMD6, WWTR1, HOXC10, PLS3, PAX6, FAM131C, CCN1, ADAMTS15,
CD276, CYP1B1, FOXD1, NR2F2, CAP2, CCNO, PALLD, HOXC8, LRP11, RND3, NR2F1, COL12A1, FERMT2, GLI2, FJX1, DOCK1, STC2, SIX2, FOXC1, SIX4, NUAK1, TEAD4, SIX1, SNX7, TPBG,
CHST3, AMOTL2, SYDE1, TFAP2A, FOXC2, RAI14, EGFR, ARHGAP39, PTPRU, RAB23, CAV1, TEAD1, YAP1, GPX8, RHBDF1, FZD7, SH3BP4, PPIC, MID1, DKK1, LYPD6, IRX5, GNG12, BCAR1, KIRREL1,
VAX2, EPHA2, SERPINH1, PTPN21, ANTXR1
